# PMC10261899-mmc3.xlsx-Table S2D-TEC DMRs-Unnamed 80 TEC

Organism: Homo sapiens
Source: Enrichr library Rummagene kinases
Set type: gene sets mined from supplementary tables of open-access papers
Resource: https://rummagene.com/

Genes (16):
- TACR3 (tachykinin receptor 3)
- PCTP (phosphatidylcholine transfer protein)
- RPH3AL (rabphilin 3A like (without C2 domains))
- LRIF1 (ligand dependent nuclear receptor interacting factor 1)
- NDUFAF1 (NADH:ubiquinone oxidoreductase complex assembly factor 1)
- MED18 (mediator complex subunit 18)
- KCNJ16 (potassium inwardly rectifying channel subfamily J member 16)
- PCDHA6 (protocadherin alpha 6)
- TBC1D15 (TBC1 domain family member 15)
- NPY (neuropeptide Y)
- HSPA1A (heat shock protein family A (Hsp70) member 1A)
- MLH1 (mutL homolog 1)
- MEP1A (meprin A subunit alpha)
- PCDHA8 (protocadherin alpha 8)
- GPRASP1 (G protein-coupled receptor associated sorting protein 1)
- HTR1A (5-hydroxytryptamine receptor 1A)

Study: PMC10261899
